Organism: Homo sapiens
Source: miEAA, GO Annotations indirect mature

microRNAs (1290):
hsa-miR-424-3p, hsa-miR-376a-5p, hsa-miR-6729-3p, hsa-miR-4722-3p, hsa-miR-4323, hsa-miR-6741-3p, hsa-miR-5192, hsa-miR-6836-3p, hsa-miR-203a-3p, hsa-miR-302d-5p, hsa-miR-3668, hsa-miR-6780a-5p, hsa-miR-3919, hsa-miR-4450, hsa-miR-4779, hsa-miR-6823-3p, hsa-miR-4646-3p, hsa-miR-4715-5p, hsa-miR-362-3p, hsa-let-7f-5p, hsa-miR-215-5p, hsa-miR-425-5p, hsa-miR-30c-2-3p, hsa-miR-589-3p, hsa-miR-1910-5p,
hsa-let-7a-5p, hsa-miR-466, hsa-miR-4327, hsa-miR-4716-5p, hsa-miR-4438, hsa-miR-7154-3p, hsa-let-7a-3p, hsa-miR-302b-5p, hsa-miR-6864-3p, hsa-miR-3689b-3p, hsa-miR-4270, hsa-miR-365b-3p, hsa-miR-6818-3p, hsa-miR-629-3p, hsa-miR-519e-5p, hsa-miR-1179, hsa-miR-132-3p, hsa-miR-5586-5p, hsa-miR-548m, hsa-miR-3128, hsa-miR-365a-5p, hsa-miR-593-3p, hsa-miR-1323, hsa-miR-6778-5p, hsa-miR-1252-3p,
hsa-miR-5089-5p, hsa-miR-5007-3p, hsa-miR-1910-3p, hsa-miR-196a-3p, hsa-miR-4659a-3p, hsa-miR-6734-5p, hsa-miR-548as-5p, hsa-miR-1269b, hsa-miR-548x-5p, hsa-miR-1283, hsa-miR-4468, hsa-miR-6735-5p, hsa-miR-4650-3p, hsa-miR-6766-5p, hsa-miR-7107-5p, hsa-miR-7845-5p, hsa-miR-6773-5p, hsa-miR-30e-3p, hsa-miR-10a-5p, hsa-miR-4682, hsa-miR-3184-5p, hsa-miR-6826-3p, hsa-let-7b-5p, hsa-miR-4476, hsa-miR-548ae-3p,
hsa-miR-338-5p, hsa-miR-615-3p, hsa-miR-23a-5p, hsa-miR-7850-5p, hsa-miR-4252, hsa-miR-488-3p, hsa-miR-875-5p, hsa-miR-1976, hsa-miR-4726-3p, hsa-miR-185-5p, hsa-miR-6870-5p, hsa-miR-4285, hsa-miR-454-3p, hsa-miR-6127, hsa-miR-6866-3p, hsa-miR-4691-5p, hsa-miR-3138, hsa-miR-3675-3p, hsa-miR-197-3p, hsa-miR-6856-3p, hsa-miR-4324, hsa-miR-1249-5p, hsa-miR-548ai, hsa-miR-329-3p, hsa-miR-144-3p,
hsa-miR-6074, hsa-miR-6760-5p, hsa-miR-6807-5p, hsa-miR-212-3p, hsa-miR-320e, hsa-miR-4753-3p, hsa-miR-383-3p, hsa-miR-6891-3p, hsa-miR-7151-5p, hsa-miR-6509-3p, hsa-miR-4691-3p, hsa-miR-548a-3p, hsa-miR-4719, hsa-miR-6787-5p, hsa-miR-508-5p, hsa-miR-940, hsa-miR-324-3p, hsa-miR-4255, hsa-miR-92b-3p, hsa-miR-938, hsa-miR-181a-5p, hsa-miR-4294, hsa-miR-4796-3p, hsa-miR-610, hsa-miR-4649-3p,
hsa-miR-627-5p, hsa-miR-577, hsa-miR-4448, hsa-miR-125b-5p, hsa-miR-548f-5p, hsa-miR-216a-3p, hsa-miR-8059, hsa-miR-4434, hsa-miR-320d, hsa-miR-6817-3p, hsa-miR-5699-3p, hsa-miR-26a-5p, hsa-miR-626, hsa-miR-520c-3p, hsa-miR-6783-5p, hsa-miR-6821-3p, hsa-miR-5583-3p, hsa-miR-1295a, hsa-miR-4778-3p, hsa-miR-4733-3p, hsa-miR-3156-3p, hsa-let-7a-2-3p, hsa-miR-4717-3p, hsa-miR-511-3p, hsa-miR-6855-5p,
hsa-miR-4800-5p, hsa-miR-762, hsa-miR-4307, hsa-miR-588, hsa-miR-5694, hsa-miR-599, hsa-miR-3120-3p, hsa-miR-17-5p, hsa-miR-548z, hsa-miR-4731-5p, hsa-miR-4515, hsa-miR-4436b-3p, hsa-miR-766-3p, hsa-miR-373-3p, hsa-miR-891a-3p, hsa-miR-766-5p, hsa-miR-143-5p, hsa-miR-4709-5p, hsa-miR-6752-3p, hsa-miR-5008-5p, hsa-miR-130b-5p, hsa-miR-5193, hsa-miR-4464, hsa-miR-5007-5p, hsa-miR-7162-3p,
hsa-miR-6805-3p, hsa-miR-6791-5p, hsa-miR-4276, hsa-miR-6790-3p, hsa-miR-7151-3p, hsa-miR-7847-3p, hsa-miR-1321, hsa-miR-3192-3p, hsa-miR-590-3p, hsa-miR-326, hsa-miR-1972, hsa-miR-30a-5p, hsa-miR-1229-3p, hsa-miR-6884-5p, hsa-miR-548am-3p, hsa-miR-619-5p, hsa-miR-30d-5p, hsa-miR-6780a-3p, hsa-miR-3910, hsa-miR-548bb-5p, hsa-miR-6891-5p, hsa-miR-7109-5p, hsa-miR-563, hsa-miR-6799-5p, hsa-miR-3154,
hsa-miR-1244, hsa-miR-192-5p, hsa-miR-6780b-5p, hsa-miR-200a-3p, hsa-miR-7160-5p, hsa-miR-6853-3p, hsa-miR-4769-5p, hsa-miR-490-5p, hsa-miR-7702, hsa-miR-4703-5p, hsa-miR-1307-3p, hsa-miR-4441, hsa-miR-411-5p, hsa-miR-4639-3p, hsa-miR-6130, hsa-miR-513c-3p, hsa-miR-4524a-5p, hsa-miR-6868-3p, hsa-miR-151b, hsa-miR-6878-3p, hsa-miR-606, hsa-miR-4797-5p, hsa-miR-4781-5p, hsa-miR-6820-5p, hsa-miR-181d-5p,
hsa-miR-122-3p, hsa-miR-6500-3p, hsa-miR-5006-3p, hsa-miR-3924, hsa-miR-4705, hsa-miR-873-3p, hsa-miR-493-5p, hsa-miR-6877-5p, hsa-miR-6873-3p, hsa-miR-1299, hsa-miR-8076, hsa-miR-127-3p, hsa-miR-4700-3p, hsa-miR-17-3p, hsa-miR-559, hsa-miR-4713-5p, hsa-miR-7160-3p, hsa-miR-512-5p, hsa-miR-4499, hsa-miR-4638-5p, hsa-miR-4281, hsa-miR-490-3p, hsa-miR-635, hsa-miR-1343-3p, hsa-miR-338-3p,
hsa-miR-5787, hsa-miR-4284, hsa-miR-20a-3p, hsa-miR-4470, hsa-miR-6823-5p, hsa-miR-200b-3p, hsa-miR-4786-3p, hsa-miR-4453, hsa-miR-1-3p, hsa-miR-29a-3p, hsa-miR-625-5p, hsa-miR-4507, hsa-miR-1251-3p, hsa-miR-548ar-3p, hsa-miR-6882-3p, hsa-miR-7843-5p, hsa-miR-3136-3p, hsa-miR-1255a, hsa-miR-142-3p, hsa-miR-3135b, hsa-miR-4695-5p, hsa-miR-6828-5p, hsa-miR-5700, hsa-miR-548o-5p, hsa-miR-6727-3p,
hsa-miR-5580-3p, hsa-miR-222-3p, hsa-miR-376a-3p, hsa-miR-181a-2-3p, hsa-miR-4275, hsa-miR-410-3p, hsa-miR-6512-3p, hsa-miR-6785-5p, hsa-miR-545-3p, hsa-miR-892c-5p, hsa-miR-5195-3p, hsa-miR-642a-5p, hsa-miR-3911, hsa-miR-3977, hsa-miR-4685-3p, hsa-miR-4443, hsa-miR-548b-5p, hsa-miR-4306, hsa-miR-1233-5p, hsa-miR-5196-5p, hsa-miR-429, hsa-miR-3176, hsa-miR-16-5p, hsa-miR-34b-5p, hsa-miR-129-5p,
hsa-miR-5000-3p, hsa-miR-607, hsa-miR-151a-3p, hsa-miR-6795-5p, hsa-miR-4740-5p, hsa-miR-181b-5p, hsa-miR-4786-5p, hsa-miR-1262, hsa-miR-5189-5p, hsa-miR-148b-3p, hsa-miR-514b-3p, hsa-miR-6797-5p, hsa-miR-3190-5p, hsa-miR-548ac, hsa-miR-3175, hsa-miR-185-3p, hsa-miR-100-5p, hsa-miR-3677-5p, hsa-miR-1205, hsa-miR-622, hsa-miR-4446-5p, hsa-miR-501-5p, hsa-miR-598-3p, hsa-miR-4728-5p, hsa-miR-6857-3p,
hsa-miR-8063, hsa-miR-1539, hsa-miR-29c-3p, hsa-miR-3180, hsa-miR-6873-5p, hsa-miR-367-5p, hsa-miR-455-5p, hsa-miR-4740-3p, hsa-miR-6514-5p, hsa-miR-208b-5p, hsa-miR-6772-3p, hsa-miR-193b-5p, hsa-miR-6731-5p, hsa-miR-518c-5p, hsa-miR-24-3p, hsa-miR-152-5p, hsa-miR-661, hsa-miR-7157-5p, hsa-miR-1228-3p, hsa-miR-646, hsa-miR-5697, hsa-miR-548j-3p, hsa-miR-512-3p, hsa-let-7g-5p, hsa-miR-548ap-5p,
hsa-miR-29b-2-5p, hsa-miR-7158-3p, hsa-miR-136-5p, hsa-miR-4766-3p, hsa-miR-545-5p, hsa-miR-486-3p, hsa-miR-4789-5p, hsa-miR-125b-2-3p, hsa-miR-4742-3p, hsa-miR-2113, hsa-miR-4524b-5p, hsa-miR-4758-3p, hsa-miR-1267, hsa-miR-5585-3p, hsa-miR-4741, hsa-miR-4739, hsa-miR-3158-5p, hsa-miR-6848-5p, hsa-miR-3688-5p, hsa-miR-504-3p, hsa-miR-331-3p, hsa-miR-548c-3p, hsa-miR-4694-3p, hsa-miR-6774-5p, hsa-miR-3196,
hsa-miR-548w, hsa-miR-4731-3p, hsa-miR-6870-3p, hsa-miR-498-5p, hsa-miR-3612, hsa-miR-30b-5p, hsa-miR-4675, hsa-miR-708-5p, hsa-miR-6893-5p, hsa-miR-548an, hsa-miR-30b-3p, hsa-miR-6858-5p, hsa-miR-3135a, hsa-miR-215-3p, hsa-miR-4524a-3p, hsa-miR-4420, hsa-miR-6890-3p, hsa-miR-3652, hsa-miR-4283, hsa-miR-6889-5p, hsa-miR-936, hsa-miR-526b-3p, hsa-miR-8064, hsa-miR-3159, hsa-miR-214-5p,
hsa-miR-6515-3p, hsa-miR-765, hsa-miR-21-5p, hsa-miR-3912-5p, hsa-miR-548aq-3p, hsa-miR-604, hsa-miR-205-5p, hsa-miR-491-5p, hsa-miR-4693-3p, hsa-miR-1225-3p, hsa-miR-660-3p, hsa-miR-624-3p, hsa-miR-744-3p, hsa-miR-20a-5p, hsa-miR-3664-5p, hsa-miR-1237-3p, hsa-miR-9500, hsa-miR-339-5p, hsa-miR-5195-5p, hsa-miR-3614-5p, hsa-miR-6887-3p, hsa-miR-3661, hsa-miR-4768-5p, hsa-miR-1825, hsa-miR-6777-5p,
hsa-miR-6715b-3p, hsa-miR-3665, hsa-miR-6846-3p, hsa-miR-7-1-3p, hsa-miR-107, hsa-miR-3688-3p, hsa-miR-146b-5p, hsa-miR-4645-5p, hsa-miR-605-5p, hsa-miR-6835-3p, hsa-miR-132-5p, hsa-miR-320a-3p, hsa-miR-4798-3p, hsa-miR-4445-3p, hsa-miR-6853-5p, hsa-miR-1227-5p, hsa-miR-23b-3p, hsa-miR-4447, hsa-miR-3934-5p, hsa-miR-2114-3p, hsa-miR-6720-5p, hsa-miR-3714, hsa-miR-520d-5p, hsa-miR-4478, hsa-miR-4492,
hsa-miR-2467-3p, hsa-miR-5194, hsa-miR-302e, hsa-miR-564, hsa-miR-4717-5p, hsa-miR-4756-3p, hsa-miR-1296-3p, hsa-miR-6077, hsa-miR-520h, hsa-miR-6782-5p, hsa-miR-4723-5p, hsa-miR-520a-3p, hsa-miR-6816-5p, hsa-miR-548ad-5p, hsa-miR-98-3p, hsa-miR-3936, hsa-miR-182-3p, hsa-miR-495-3p, hsa-miR-6089, hsa-miR-15a-3p, hsa-miR-6516-5p, hsa-miR-761, hsa-miR-4745-5p, hsa-miR-4701-5p, hsa-miR-4310,
hsa-miR-342-3p, hsa-miR-146a-5p, hsa-miR-6724-5p, hsa-miR-155-5p, hsa-miR-6872-5p, hsa-miR-4271, hsa-miR-92b-5p, hsa-miR-513a-3p, hsa-miR-148a-3p, hsa-miR-2276-3p, hsa-miR-935, hsa-miR-3179, hsa-miR-4668-5p, hsa-miR-5197-5p, hsa-miR-4517, hsa-miR-542-3p, hsa-miR-6761-5p, hsa-miR-4254, hsa-miR-4659b-3p, hsa-miR-6876-5p, hsa-miR-16-2-3p, hsa-miR-758-3p, hsa-miR-4313, hsa-miR-5680, hsa-miR-10b-5p,
hsa-miR-1202, hsa-miR-487a-3p, hsa-miR-433-3p, hsa-miR-6510-5p, hsa-miR-665, hsa-miR-890, hsa-miR-450a-1-3p, hsa-miR-503-5p, hsa-miR-8057, hsa-miR-4330, hsa-miR-4472, hsa-miR-448, hsa-miR-190a-3p, hsa-miR-636, hsa-miR-4772-3p, hsa-miR-3150b-3p, hsa-miR-5187-5p, hsa-miR-548e-3p, hsa-miR-6776-3p, hsa-miR-8060, hsa-miR-1199-3p, hsa-miR-6511a-3p, hsa-miR-6721-5p, hsa-miR-3908, hsa-miR-3689d,
hsa-miR-372-3p, hsa-miR-92a-1-5p, hsa-miR-3942-3p, hsa-miR-223-3p, hsa-miR-1264, hsa-miR-3145-3p, hsa-miR-574-5p, hsa-miR-3622b-3p, hsa-miR-6885-3p, hsa-miR-6860, hsa-miR-503-3p, hsa-miR-29b-3p, hsa-miR-381-3p, hsa-miR-3160-5p, hsa-miR-4481, hsa-miR-210-3p, hsa-miR-3155b, hsa-miR-4652-3p, hsa-miR-24-1-5p, hsa-miR-6887-5p, hsa-miR-4632-5p, hsa-miR-3920, hsa-miR-612, hsa-miR-652-3p, hsa-miR-3126-5p,
hsa-miR-3978, hsa-miR-944, hsa-miR-873-5p, hsa-miR-6764-3p, hsa-miR-520g-3p, hsa-miR-3940-5p, hsa-miR-6886-3p, hsa-miR-302d-3p, hsa-miR-1252-5p, hsa-miR-125a-5p, hsa-miR-520e-3p, hsa-miR-128-3p, hsa-miR-181b-3p, hsa-miR-3199, hsa-miR-452-3p, hsa-miR-6879-5p, hsa-miR-7112-5p, hsa-miR-449b-3p, hsa-miR-5011-3p, hsa-miR-1276, hsa-miR-3192-5p, hsa-miR-1913, hsa-miR-1587, hsa-miR-365a-3p, hsa-miR-4746-3p,
hsa-miR-6895-3p, hsa-miR-3937, hsa-miR-4531, hsa-miR-1227-3p, hsa-miR-4650-5p, hsa-miR-4260, hsa-miR-671-5p, hsa-miR-4530, hsa-miR-105-5p, hsa-miR-7-5p, hsa-miR-3202, hsa-miR-3681-3p, hsa-miR-3151-5p, hsa-miR-27b-3p, hsa-miR-4801, hsa-miR-4311, hsa-miR-4667-3p, hsa-miR-9-3p, hsa-miR-3616-3p, hsa-miR-1288-3p, hsa-miR-149-3p, hsa-miR-98-5p, hsa-miR-5004-5p, hsa-miR-371b-5p, hsa-miR-219b-5p,
hsa-miR-7157-3p, hsa-miR-431-5p, hsa-miR-6811-3p, hsa-miR-6885-5p, hsa-miR-184, hsa-miR-4712-3p, hsa-miR-30d-3p, hsa-miR-548aj-5p, hsa-miR-3663-3p, hsa-miR-186-5p, hsa-miR-8084, hsa-miR-548c-5p, hsa-miR-151a-5p, hsa-miR-3942-5p, hsa-miR-7106-3p, hsa-miR-345-5p, hsa-miR-548ba, hsa-miR-2681-5p, hsa-miR-6791-3p, hsa-miR-4688, hsa-miR-204-5p, hsa-miR-6857-5p, hsa-miR-6880-5p, hsa-miR-6783-3p, hsa-miR-3609,
hsa-miR-22-3p, hsa-miR-374b-3p, hsa-miR-5047, hsa-miR-5186, hsa-miR-3927-3p, hsa-miR-4757-5p, hsa-miR-1322, hsa-miR-218-1-3p, hsa-miR-4666b, hsa-miR-513b-5p, hsa-miR-199a-5p, hsa-miR-548e-5p, hsa-miR-3156-5p, hsa-miR-548f-3p, hsa-miR-363-5p, hsa-miR-4784, hsa-miR-23a-3p, hsa-miR-103a-2-5p, hsa-miR-4429, hsa-miR-4436b-5p, hsa-miR-4673, hsa-miR-1827, hsa-miR-302a-5p, hsa-miR-4292, hsa-miR-30a-3p,
hsa-miR-4715-3p, hsa-miR-5008-3p, hsa-miR-556-3p, hsa-miR-519a-3p, hsa-miR-548d-3p, hsa-miR-6504-3p, hsa-miR-5197-3p, hsa-miR-670-3p, hsa-miR-552-3p, hsa-miR-6739-3p, hsa-miR-7974, hsa-miR-301a-3p, hsa-miR-181c-5p, hsa-miR-375-3p, hsa-miR-485-5p, hsa-miR-548ah-3p, hsa-miR-1206, hsa-miR-20b-5p, hsa-miR-27b-5p, hsa-miR-603, hsa-miR-4802-5p, hsa-miR-194-3p, hsa-miR-5100, hsa-miR-147a, hsa-miR-510-5p,
hsa-miR-658, hsa-miR-3529-5p, hsa-miR-519b-3p, hsa-miR-548g-5p, hsa-miR-4428, hsa-miR-188-3p, hsa-miR-1273h-5p, hsa-miR-6743-5p, hsa-miR-4494, hsa-miR-6788-5p, hsa-miR-4697-3p, hsa-miR-3191-5p, hsa-miR-6806-5p, hsa-miR-224-5p, hsa-miR-541-3p, hsa-miR-3907, hsa-miR-3622a-3p, hsa-miR-4654, hsa-miR-647, hsa-miR-3124-3p, hsa-miR-6501-5p, hsa-miR-2681-3p, hsa-miR-142-5p, hsa-miR-586, hsa-miR-484,
hsa-miR-6856-5p, hsa-miR-4684-5p, hsa-miR-6839-3p, hsa-miR-3679-3p, hsa-miR-1324, hsa-miR-6851-5p, hsa-miR-9-5p, hsa-miR-6794-5p, hsa-miR-6790-5p, hsa-miR-3619-5p, hsa-miR-939-3p, hsa-miR-3680-5p, hsa-miR-1914-3p, hsa-miR-376a-2-5p, hsa-miR-6815-3p, hsa-miR-6511a-5p, hsa-miR-520d-3p, hsa-miR-2117, hsa-miR-302c-3p, hsa-miR-570-3p, hsa-miR-127-5p, hsa-miR-548t-3p, hsa-miR-4768-3p, hsa-miR-4658, hsa-miR-1248,
hsa-miR-365b-5p, hsa-miR-6867-3p, hsa-miR-4537, hsa-miR-2116-3p, hsa-miR-5691, hsa-miR-3167, hsa-miR-450b-5p, hsa-miR-597-3p, hsa-miR-627-3p, hsa-miR-4264, hsa-miR-221-5p, hsa-miR-1908-5p, hsa-miR-3606-3p, hsa-miR-3689a-3p, hsa-miR-24-2-5p, hsa-miR-424-5p, hsa-miR-380-5p, hsa-miR-1470, hsa-miR-497-5p, hsa-miR-4704-5p, hsa-miR-330-3p, hsa-miR-6840-3p, hsa-miR-6787-3p, hsa-miR-193a-3p, hsa-miR-125a-3p,
hsa-miR-631, hsa-miR-570-5p, hsa-miR-6809-5p, hsa-miR-6832-3p, hsa-miR-4656, hsa-miR-149-5p, hsa-miR-4516, hsa-miR-3672, hsa-miR-211-3p, hsa-miR-499b-5p, hsa-miR-6757-5p, hsa-miR-3689c, hsa-miR-4639-5p, hsa-miR-548ag, hsa-miR-3929, hsa-miR-3185, hsa-miR-4743-3p, hsa-miR-6792-5p, hsa-miR-548y, hsa-miR-6086, hsa-miR-29a-5p, hsa-miR-4488, hsa-miR-576-5p, hsa-miR-423-5p, hsa-miR-4725-3p,
hsa-miR-6875-3p, hsa-miR-6842-3p, hsa-miR-33b-5p, hsa-miR-455-3p, hsa-miR-4500, hsa-miR-4498, hsa-miR-4635, hsa-miR-548bb-3p, hsa-miR-6847-3p, hsa-miR-1301-3p, hsa-miR-4762-3p, hsa-miR-6892-3p, hsa-miR-3155a, hsa-miR-6846-5p, hsa-miR-513b-3p, hsa-miR-3941, hsa-miR-876-5p, hsa-miR-4463, hsa-miR-3180-3p, hsa-miR-6511b-3p, hsa-miR-4423-5p, hsa-miR-520b-3p, hsa-miR-519d-3p, hsa-miR-3148, hsa-miR-3680-3p,
hsa-miR-4666a-3p, hsa-miR-6769b-3p, hsa-miR-328-5p, hsa-miR-33a-5p, hsa-miR-4795-3p, hsa-miR-7703, hsa-miR-33a-3p, hsa-miR-4745-3p, hsa-miR-208a-5p, hsa-miR-6739-5p, hsa-miR-4287, hsa-miR-1304-3p, hsa-miR-3139, hsa-miR-1304-5p, hsa-miR-2909, hsa-miR-5681a, hsa-miR-5011-5p, hsa-miR-186-3p, hsa-miR-195-3p, hsa-miR-5010-3p, hsa-miR-1914-5p, hsa-miR-6778-3p, hsa-miR-4469, hsa-miR-6834-5p, hsa-miR-6514-3p,
hsa-miR-300, hsa-miR-1260a, hsa-miR-4295, hsa-miR-657, hsa-miR-30c-1-3p, hsa-miR-1295b-3p, hsa-miR-4308, hsa-miR-4756-5p, hsa-miR-4738-3p, hsa-miR-335-3p, hsa-miR-4692, hsa-miR-378a-5p, hsa-miR-3170, hsa-miR-5589-3p, hsa-miR-4505, hsa-miR-1285-3p, hsa-miR-6838-5p, hsa-miR-4709-3p, hsa-miR-4290, hsa-miR-1207-5p, hsa-miR-1245b-3p, hsa-miR-4539, hsa-miR-548at-5p, hsa-miR-6732-3p, hsa-miR-4433b-3p,
hsa-miR-30e-5p, hsa-miR-887-5p, hsa-miR-6852-5p, hsa-miR-519d-5p, hsa-miR-6786-3p, hsa-miR-3926, hsa-miR-6083, hsa-miR-421, hsa-miR-196a-5p, hsa-miR-324-5p, hsa-miR-634, hsa-miR-2355-3p, hsa-miR-4802-3p, hsa-miR-4485-5p, hsa-miR-1273h-3p, hsa-miR-3922-3p, hsa-miR-6771-3p, hsa-miR-3972, hsa-miR-1296-5p, hsa-miR-7109-3p, hsa-miR-1269a, hsa-miR-663a, hsa-miR-19a-3p, hsa-miR-8081, hsa-miR-126-5p,
hsa-miR-214-3p, hsa-miR-15a-5p, hsa-miR-5695, hsa-miR-4722-5p, hsa-miR-330-5p, hsa-miR-5006-5p, hsa-miR-6755-5p, hsa-miR-506-5p, hsa-miR-4642, hsa-miR-7113-3p, hsa-miR-551b-5p, hsa-miR-4489, hsa-miR-296-3p, hsa-miR-6865-3p, hsa-miR-514a-3p, hsa-miR-640, hsa-miR-6832-5p, hsa-miR-3064-5p, hsa-miR-6715a-3p, hsa-miR-524-5p, hsa-miR-3130-3p, hsa-miR-106b-5p, hsa-miR-130a-3p, hsa-miR-5190, hsa-miR-651-5p,
hsa-miR-152-3p, hsa-let-7e-5p, hsa-miR-6129, hsa-miR-2682-5p, hsa-miR-1185-2-3p, hsa-miR-3177-5p, hsa-miR-31-5p, hsa-miR-519c-3p, hsa-miR-548ar-5p, hsa-let-7c-3p, hsa-miR-488-5p, hsa-miR-6133, hsa-miR-4496, hsa-miR-3622b-5p, hsa-miR-548ah-5p, hsa-miR-4286, hsa-miR-582-5p, hsa-miR-6728-5p, hsa-miR-548am-5p, hsa-miR-6875-5p, hsa-miR-1291, hsa-miR-6826-5p, hsa-miR-6833-3p, hsa-miR-27a-3p, hsa-miR-4302,
hsa-miR-7155-5p, hsa-miR-302b-3p, hsa-miR-548ay-5p, hsa-miR-4510, hsa-miR-548a-5p, hsa-miR-4672, hsa-miR-6829-3p, hsa-miR-513a-5p, hsa-miR-329-5p, hsa-miR-7977, hsa-miR-877-3p, hsa-miR-676-3p, hsa-miR-124-5p, hsa-miR-6085, hsa-miR-5590-3p, hsa-miR-199b-5p, hsa-miR-3065-3p, hsa-miR-4729, hsa-miR-7851-3p, hsa-miR-548x-3p, hsa-miR-216b-3p, hsa-miR-1286, hsa-miR-6779-5p, hsa-miR-548s, hsa-miR-6824-3p,
hsa-miR-134-5p, hsa-miR-6730-5p, hsa-miR-6795-3p, hsa-miR-4789-3p, hsa-miR-139-3p, hsa-miR-5002-5p, hsa-miR-6768-5p, hsa-miR-500a-5p, hsa-miR-6079, hsa-miR-548au-5p, hsa-miR-1226-3p, hsa-miR-137-3p, hsa-miR-4697-5p, hsa-miR-3166, hsa-miR-34a-5p, hsa-miR-6754-5p, hsa-miR-7108-3p, hsa-miR-147b-3p, hsa-let-7f-1-3p, hsa-miR-183-5p, hsa-miR-4773, hsa-miR-4706, hsa-miR-92a-3p, hsa-miR-3613-3p, hsa-miR-6809-3p,
hsa-miR-7114-5p, hsa-miR-6134, hsa-miR-4643, hsa-miR-371a-5p, hsa-miR-340-5p, hsa-miR-6072, hsa-miR-4475, hsa-miR-3619-3p, hsa-miR-3122, hsa-miR-8073, hsa-miR-191-5p, hsa-miR-4734, hsa-miR-6813-5p, hsa-miR-4644, hsa-miR-3620-5p, hsa-miR-3183, hsa-miR-31-3p, hsa-miR-5692c, hsa-miR-548az-3p, hsa-miR-548i, hsa-miR-6793-3p, hsa-miR-1260b, hsa-miR-8052, hsa-let-7i-5p, hsa-miR-5693,
hsa-miR-6749-3p, hsa-miR-6748-5p, hsa-miR-500b-3p, hsa-miR-1281, hsa-miR-515-5p, hsa-miR-6854-5p, hsa-miR-4765, hsa-miR-1226-5p, hsa-miR-4704-3p, hsa-miR-1292-5p, hsa-miR-4747-3p, hsa-miR-5003-3p, hsa-miR-23b-5p, hsa-miR-3974, hsa-let-7c-5p, hsa-miR-933, hsa-miR-532-3p, hsa-miR-7106-5p, hsa-miR-4687-5p, hsa-miR-6756-5p, hsa-miR-449c-5p, hsa-miR-744-5p, hsa-miR-562, hsa-miR-26b-5p, hsa-miR-6808-5p,
hsa-miR-3194-5p, hsa-miR-1297, hsa-miR-548n, hsa-miR-924, hsa-miR-874-5p, hsa-miR-3173-3p, hsa-miR-3117-5p, hsa-miR-7-2-3p, hsa-miR-6830-5p, hsa-miR-1197, hsa-miR-6762-3p, hsa-miR-6781-5p, hsa-miR-1538, hsa-miR-939-5p, hsa-miR-578, hsa-miR-759, hsa-miR-4435, hsa-miR-1277-5p, hsa-miR-4724-5p, hsa-miR-4457, hsa-miR-7111-5p, hsa-miR-548ak, hsa-miR-4430, hsa-miR-328-3p, hsa-miR-3133,
hsa-miR-654-5p, hsa-miR-4421, hsa-miR-1284, hsa-miR-769-5p, hsa-miR-5704, hsa-miR-370-5p, hsa-miR-369-3p, hsa-miR-3121-5p, hsa-miR-6746-3p, hsa-miR-655-5p, hsa-miR-548aq-5p, hsa-miR-6738-5p, hsa-miR-651-3p, hsa-miR-3117-3p, hsa-miR-32-5p, hsa-let-7g-3p, hsa-miR-302c-5p, hsa-miR-320c, hsa-miR-4733-5p, hsa-miR-4747-5p, hsa-miR-4458, hsa-miR-3916, hsa-miR-6829-5p, hsa-miR-101-3p, hsa-miR-5690,
hsa-miR-548o-3p, hsa-miR-5584-5p, hsa-miR-3678-3p, hsa-miR-4714-3p, hsa-miR-30c-5p, hsa-miR-491-3p, hsa-miR-6506-5p, hsa-miR-6165, hsa-miR-7515, hsa-miR-4690-5p, hsa-miR-548ap-3p, hsa-miR-1294, hsa-miR-296-5p, hsa-miR-548j-5p, hsa-miR-3671, hsa-miR-150-5p, hsa-miR-6852-3p, hsa-miR-4758-5p, hsa-miR-6504-5p, hsa-miR-544b, hsa-miR-4257, hsa-miR-616-5p, hsa-miR-7154-5p, hsa-miR-499a-3p, hsa-miR-6124,
hsa-miR-379-5p, hsa-miR-6767-3p, hsa-miR-7854-3p, hsa-miR-4670-5p, hsa-miR-4511, hsa-miR-4423-3p, hsa-miR-1272, hsa-miR-106a-3p, hsa-miR-8066, hsa-miR-4433a-3p, hsa-miR-656-3p, hsa-miR-7111-3p, hsa-miR-875-3p, hsa-miR-3180-5p, hsa-miR-652-5p, hsa-miR-202-5p, hsa-miR-301b-3p, hsa-miR-4514, hsa-miR-4291, hsa-miR-764, hsa-miR-28-5p, hsa-miR-4279, hsa-miR-552-5p, hsa-miR-6804-5p, hsa-miR-5703,
hsa-miR-4471, hsa-miR-6890-5p, hsa-miR-7852-3p, hsa-miR-6765-3p, hsa-miR-3909, hsa-miR-4749-5p, hsa-miR-3161, hsa-miR-96-5p, hsa-miR-4317, hsa-miR-548ae-5p, hsa-miR-302a-3p, hsa-miR-8085, hsa-miR-496, hsa-miR-548h-3p, hsa-miR-5582-3p, hsa-miR-4436a, hsa-miR-6742-3p, hsa-miR-93-5p, hsa-miR-1234-3p, hsa-miR-6782-3p, hsa-miR-4433a-5p, hsa-miR-6792-3p, hsa-miR-4698, hsa-miR-361-3p, hsa-miR-5698,
hsa-miR-4711-5p, hsa-miR-4776-5p, hsa-miR-3611, hsa-miR-889-3p, hsa-miR-4748, hsa-miR-200c-3p, hsa-miR-1236-5p, hsa-miR-4538, hsa-miR-6744-3p, hsa-miR-195-5p, hsa-miR-5582-5p, hsa-miR-6883-5p, hsa-miR-493-3p, hsa-miR-3646, hsa-miR-124-3p, hsa-let-7d-5p, hsa-miR-4474-3p, hsa-miR-4267, hsa-miR-6763-5p, hsa-miR-5001-5p, hsa-miR-1185-1-3p, hsa-miR-4771, hsa-miR-3662, hsa-miR-7155-3p, hsa-miR-548aj-3p,
hsa-miR-451a, hsa-miR-6888-3p, hsa-miR-3664-3p, hsa-miR-181b-2-3p, hsa-miR-377-5p, hsa-miR-6515-5p, hsa-miR-18a-3p, hsa-miR-548ab, hsa-miR-4763-3p, hsa-miR-7849-3p, hsa-miR-497-3p, hsa-miR-4755-5p, hsa-miR-92a-2-5p, hsa-miR-3666, hsa-miR-5589-5p, hsa-miR-6758-5p, hsa-miR-374a-5p, hsa-miR-4699-3p, hsa-miR-6814-5p, hsa-miR-6734-3p, hsa-miR-106a-5p, hsa-miR-373-5p, hsa-miR-4454, hsa-miR-3150a-3p, hsa-miR-6747-3p,
hsa-miR-4743-5p, hsa-miR-4449, hsa-miR-539-5p, hsa-miR-6070, hsa-miR-6737-3p, hsa-miR-548aa, hsa-miR-3934-3p, hsa-miR-3659, hsa-miR-4268, hsa-miR-372-5p, hsa-miR-548as-3p, hsa-miR-6805-5p, hsa-miR-4503, hsa-miR-3187-3p, hsa-miR-4465, hsa-miR-4641, hsa-miR-205-3p, hsa-miR-103a-3p, hsa-miR-1293, hsa-miR-1343-5p, hsa-miR-7853-5p, hsa-miR-6849-3p, hsa-miR-6827-3p, hsa-miR-1255b-5p, hsa-miR-221-3p,
hsa-miR-4793-3p, hsa-miR-340-3p, hsa-miR-211-5p, hsa-miR-1238-5p, hsa-miR-4781-3p, hsa-let-7b-3p, hsa-miR-4723-3p, hsa-miR-126-3p, hsa-miR-4483, hsa-miR-6831-5p, hsa-miR-506-3p, hsa-miR-335-5p, hsa-miR-3118, hsa-miR-374b-5p, hsa-miR-5692b, hsa-miR-34b-3p, hsa-miR-320b, hsa-miR-3913-5p, hsa-miR-4716-3p, hsa-miR-877-5p, hsa-miR-6825-5p, hsa-miR-4524b-3p, hsa-miR-6128, hsa-miR-650, hsa-miR-122-5p,
hsa-miR-943, hsa-miR-492, hsa-miR-6821-5p, hsa-miR-6513-5p, hsa-miR-93-3p, hsa-miR-4422, hsa-miR-4707-3p, hsa-miR-3184-3p, hsa-miR-1200, hsa-miR-8055, hsa-miR-7161-3p, hsa-miR-193b-3p, hsa-miR-4451, hsa-miR-4663, hsa-miR-6773-3p, hsa-miR-8485, hsa-miR-4480, hsa-miR-3187-5p, hsa-miR-15b-5p, hsa-miR-6744-5p, hsa-miR-3194-3p, hsa-miR-6499-3p, hsa-miR-4755-3p, hsa-miR-19b-3p, hsa-miR-140-3p,
hsa-miR-6745, hsa-miR-3189-3p, hsa-miR-548h-5p, hsa-miR-1224-3p, hsa-miR-6894-5p, hsa-miR-6881-3p, hsa-miR-130b-3p, hsa-miR-145-5p, hsa-miR-548al, hsa-miR-3074-5p, hsa-miR-218-5p, hsa-miR-548d-5p, hsa-miR-4689, hsa-miR-1237-5p, hsa-miR-188-5p

microRNA set: transport across blood-brain barrier (GO:0150104)
